GO term: histone H3R8 arginine deiminase activity
Species: Homo sapiens
Database: Gene Ontology annotations
Description: Catalysis of the reaction: H2O + histone H3 L-arginyl (position 8)= histone H3 L-citrullyl (position 8) + NH4+, resulting in histone H3 citrullination at position 8.
Identifier: GO:0140796
Synonyms: H3-R8 citrullination; histone H3-R8 arginine deiminase activity; histone-arginine deiminase activity (H3-R8 specific)
Parent terms: is a histone H3 arginine deiminase activity
Aspect: molecular function
Evidence codes: IDA direct assay

Genes annotated directly (1):
- PADI4 (peptidyl arginine deiminase 4): enables, IDA PMID:15339660; IDA PMID:15345777
